Organism: Homo sapiens
Source: miEAA, NPInter mature

microRNAs (3):
- hsa-miR-129-5p
- hsa-miR-33a-3p
- hsa-miR-33b-3p

microRNA set: RP11-669B18.1
